# Znf431 (zinc finger protein 932)

Organism: Mus musculus
Source: TFLink, small- and large-scale evidence

Targets (12):
Amd1, Bglap3, Cep70, Ephb3, Esrrb, Nxf1, Pla2g6, Stox2, Tmem223, Trav3-4, Tsc22d1, Ugt8a
